Gene list: thyroid gland
Species: Homo sapiens
Database: Harmonizome dataset HPA Tissue Protein Expression Profiles
Description: A two-lobed endocrine gland found in all vertebrates, located in front of and on either side of the trachea in humans, and producing various hormones, such as triiodothyronine and calcitonin. (BRENDA Tissue and Enzyme Source Ontology, BTO_0001379)
Set type: tissue
Association: protein-tissue associations by differential expression of protein across tissues
Measurement: protein expression by immunohistochemistry

High expression (2106):
IL33R, MACIR, GARIN2, ADPRM, SELENOM, HCAR3, HCAR2, NSMAF, CALR, TSHR, CADM2, IL23A, PARP10, TSPAN9, FBXO45, ZNF596, FCRL3, JTB, ZNF700, ZNF69, ZNF763, ZNF439, ZNF440, QSER1, SASS6,
S100A1, UNC5B, ZRANB1, PDE8B, XAGE2, RNF146, PARVG, ZNF510, IL17RA, IDNK, NECTIN3, NTMT2, NTF3, TTC13, P2RY4, GARIN5B, PIP5K1B, C3AR1, CTSW, ODR4, SLC5A5, COL5A1, AKT3, PDK3, CRYGN,
SAT2, PRDX1, MKRN1, AGGF1, QRFPR, MZF1, AFF2, ZNF236, THAP5, GNG5, CHSY3, DOCK1, DDIT4L, CUTA, GIMAP5, TOGARAM1, FZR1, MAPK14, SLC33A1, CD200, CAMTA1, NT5C3B, LILRB5, PLCXD1, RRAGA,
RRAGB, UCMA, OR4K1, ADCY4, KHDRBS2, TTC14, GRIK1-AS2, ACOT12, C19orf47, ARL5A, ARL5B, KMT2B, MAP2K4, USP15, LINC01600, NCAPD3, ANTKMT, PGLS, LRRC55, SLC16A14, PPP1R13L, SAXO1, ARAP1, LIN9, BRCA2,
TRIM69, DGKG, FKBP10, SLC8A1, ZBTB4, TRIM24, UBE2Z, CERS5, HEG1, TROAP, RANBP6, TG, TPO, TPMT, BIRC8, CRTAM, SIAE, SORD, SGTA, PFDN1, ACP7, KCNC4, RPL15, PNPLA4, ZNF613,
PPIB, KCNIP3, GNG2, SIGLEC8, GPR101, TBCE, ATP9B, ANAPC11, ZIC3, RILPL1, ARL15, N4BP3, DNAJC5, TPCN1, PLP1, IFIH1, DTX4, BMPR2, PMM2, DNPH1, TXNL1, GANAB, ELMOD3, ANXA7, MIGA2,
PIP4K2C, LRPAP1, PARP6, MANEA, CDH16, SIRT5, XYLT1, MAMLD1, TRMU, GTF2H5, ZHX2, C11orf68, RNFT2, UBE2G2, PGBD1, SMIM14, ANXA9, ST8SIA4, PCDHB1, C12orf43, PUM3, IFT74, PRMT2IP, PNPO, BCAP29,
LMAN1, NKX2-1, MUL1, RCN3, PEAK3, LCN12, HDHD2, SCPEP1, RBP5, MSL2, TRAPPC2, PTPN21, TINAG, UNC13B, EPHA4, TUSC1, FAM81A, VIPR2, LPCAT2, SLC17A4, DELE1, TRIM72, LRRC7, ANKMY1, NMB,
MORN2, CLIC3, TRMT9B, ENGASE, ZNF831, NUP188, PTRH1, LINC02898, SDR42E1, OR13C3, C10orf55, G3BP1, CHP1, STIM1, ZNF83, TWNK, SBDS, PRDM1, SURF2, GTPBP8, EML6, ZNF75A, DEUP1, ELMO1, P3H4,
NXPE2, CTH, EID1, BBX, STARD6, SH2D4B, METTL24, RNASE9, BCR, TSPAN14, GFUS, TERF2IP, PRXL2C, MALL, OR7C2, GLB1L2, RAP1A, AKR1A1, ZAR1L, TNIP2, MAN2B2, LAMC2, ITPRID1, AK1, LGR4,
POLI, LPGAT1, USP12, USP46, HEBP2, RBMS1, WDR49, EPHA2, KIAA0319, PTMS, CA14, CMTR2, DEFB112, TSFM, GLDN, GIPC1, RNF148, GPN1, ZBTB14, XKR4, COL10A1, IGSF23, TSPAN3, HPGDS, DOC2B,
GABRG3, ZBTB6, SLC16A2, R3HDM2, FAHD2B, KAT2B, TMSB15B, SYDE1, PLEKHG4, CER1, HSPB8, TAL2, GPR137B, KLHL13, KLHL9, BEX2, BEX1, PELI1, PELI2, FAM76B, ENOSF1, IMPA1, RTL6, CCDC93, PRMT6,
ASIC4, SPDYE6, SPDYE1, SPDYE3, CDH12, TOR3A, KCNG2, GINS1, ATF2, TMEM38B, ZNF367, ABCB5, RNPEPL1, CCDC63, TMEM63C, ACTN2, IGSF9B, VPS8, HHLA2, LIPK, SLC17A2, SPOPL, HMGCLL1, TEX26, SIT1,
MSH4, WDR46, C1orf159, SERPINF1, POLG2, RETSAT, FAM234A, UVRAG, UTS2, PMAIP1, CSK, CPNE3, LRRC10, GLDC, TCEAL9, PSPH, TRAPPC11, GPRASP2, CHMP1B, CHMP1A, ZNF219, SLC13A3, PRDX5, OSGIN2, GUK1,
ZBTB11, PLEKHA1, NAA35, TAF1A, GPBP1L1, CLPX, ZNF563, CEP44, SCYL2, RECQL4, PROKR2, IFI27, ERLEC1, EPHB2, OOSP1, CNMD, ABRACL, GPC4, RNMT, RSU1, TRIB2, RRM2, NPS, FBXO34, FAABTP,
CACNA1C, ARHGEF4, HMGA1, MSL1, UBA5, GPCPD1, ADAM19, DNAAF4, PLXND1, ZNF320, LINGO2, CIB4, LONP2, RTL5, GSDME, NIPBL, ELMOD2, NPM2, PPP2R1A, CSNK1G3, SLFN13, CYBRD1, EDARADD, NOX4, NPC1,
PGK1, JMJD7, PLA2G4B, JMJD7-PLA2G4B, GPR84, ULK2, LEAP2, ITGAV, ZNF426, PARP12, STARD4, CLCN7, LAMTOR3, FURIN, TIMP4, NOX5, LRIT2, EFEMP2, ST3GAL2, PTEN, ZC3H12A, CCDC25, SELENBP1, ZNF654, SPRY3,
PRKN, PPIA, LSM8, FAM168A, MED16, CLIC2, MFSD11, ZNF140, INTU, CITED4, LOC101060835, SKP1, ACSL1, WDR59, CPQ, CNTN6, CCDC180, HYAL1, PIGX, PPP6R1, BCAR3, LRRC8E, GBP1, SLC50A1, CALHM6,
ATPAF2, PLPPR3, LMBR1, TPM4, IGFBP6, CLCNKA, CLCNKB, CYP2W1, NF1, MAGEE1, FHL1, TSEN34, GLO1, THSD1, DUSP13B, MSX2, NCAPG, PEBP1, R3HCC1, MTARC1, AFAP1L2, CALCR, C16orf89, SULT1C3, EFCC1,
LANCL3, ACVR1, OLFM2, IFI44L, CUTC, XAF1, CLVS2, TSN, NAPRT, DCTD, TSG101, MAGEB4, ZNF385D, HNMT, FAM168B, BBLN, ATF7IP2, TRIO, TAPBPL, ELAC2, BKGD, ETNK1, HSFX2, IL5RA, DNAJC5G,
CALU, SPOCK1, ENPP1, LETM2, SFXN5, PREX1, TASL, PCDHGA1, SORT1, GMCL1, LYNX1, SLC35E1, IYD, AAAS, EML5, EIF2AK3, BIN3, ANKRD13A, ING1, RPS6KA6, POFUT1, WDR35, AZI2, LINC02694, SANBR,
ABAT, UPK3B, ANKRD53, NLRP12, CPVL, TEC, TRPM1, BEX3, HIVEP1, DOCK9, SFRP1, TXNDC17, GOLGA7, GOLGA7B, PPP3CA, NQO2, PLEKHO2, SF3B6, EGR1, EPHX3, TAPT1, ZNF836, ZNF841, EEFSEC, AHCY,
CMTM8, GTF2A1, AAK1, ALDH1A1, LOC101060817, SLC30A2, EIF4EBP3, CTAGE9, MIA2, FNDC7, ZFYVE27, TDO2, VNN3P, MEGF6, SHE, KLHL2, IRF2, FOXP2, STX19, PPOX, AKAP11, RIT1, YBEY, KLKB1, TAF9B,
ZFYVE26, CARMIL3, DNAH7, NXNL2, SYT10, ITGB3, MTIF2, WRNIP1, NICN1, FAM227A, GNAQ, RNF139, DEFB115, MS4A2, DEGS1, ZNF285, PYROXD2, MED13L, TMEM100, C5, TBC1D22A, ZC3H12D, NEUROD4, BHMT2, RAG2,
DPM3, PBXIP1, HPN, MCFD2, PPIC, LYRM9, DIP2C, OR52I2, LZTS2, RPS6KA5, MACO1, RPL22L1, FBXO31, TEDC2, PDIA5, TPRG1, SPATA2, WWTR1, PDIA6, NANOG, FUCA2, UNC93B1, GPATCH4, PTRHD1, TCF15,
OCSTAMP, TMPPE, CC2D2A, LOC101928327, WEE2, CTDSPL, BLOC1S1, CAPG, NDFIP1, SLC22A12, PCDHB2, MAFG, METTL21A, SETD5, MYO9B, RHPN2, KAT5, TIAM2, NIBAN3, GBE1, SHROOM2, GPX4, GLT1D1, ST7L, PARK7,
TXNRD1, ZNF620, FSD2, RNASET2, UPK1A, OR2AK2, TJP2, ENTPD8, TRIM33, MST1, TBC1D16, ZC3H12B, JUN, MED31, LOXL2, CNEP1R1, ASTN2, POLR3C, ATG12, CARF, GRSF1, ZNF19, PRLH, GSTZ1, ZNF396,
GMPR2, PRPS1, NPR2, ALDH9A1, RNF2, DOCK7, TRPM5, CEP85, PRUNE1, FZD8, SSX7, SSX5, SSX3, SSX1, LOC102724876, MAGEB10, L1TD1, MRPL21, SLC38A11, GPD1L, PLEKHF1, SUSD1, SECISBP2, PRSS42P, ACACB,
NCAM1, IPO8, GNA14, GNA11, CYP20A1, CD1E, ARHGEF9, STRADB, RABEPK, HTR2C, SLX1B, OSBPL11, EFCAB5, NHLRC2, ABCB6, SLC25A37, LYRM4, SOWAHA, KLHL11, SCN9A, TMEM212, MYF5, GYG2, ZDHHC6, SWSAP1,
PCDH8, NWD1, ZNF76, SLC35F6, MFSD6, ALOX5, ZNF740, SOS2, GGCT, CHLSN, CNST, AUTS2, RAB9A, IRAK3, NUS1, PCYT1B, RABIF, CTAGE8, LRAT, RBP7, PLRG1, NOCT, ECHDC3, RUFY3, SUMF2,
ARMH1, BNIP5, GSG1L, GALK1, DHX35, NANOS3, INHBA, ATRN, AARSD1, RNF10, ALDH7A1, ASPM, ASH2L, GDAP1, KIFC3, PIGK, MINDY1, AQP4, ANGPTL1, LYPD6B, ATPAF1, TMEM245, ANKFN1, RHOB, TMEM106B,
FCSK, FHIP1A, CDNF, CPN2, KLC2, ALPK1, NAP1L5, DNAJC1, LRCH3, PDZD11, REST, IL20RA, EMILIN2, THRA, PCIF1, DLX3, CHST10, TMEM82, CIAO3, TMEM63B, C21orf91, FYCO1, GALT, GNL3, ARMCX6,
PSEN1, EXOSC8, TAF6, ALAS1, ERLIN2, ADCY1, IKBIP, AP4E1, ZKSCAN2, MAF, RAB9B, OSM, IL1R2, EXTL1, USB1, SLITRK6, MARF1, PPP4C, ZMYM2, CCDC182, TMEM248, PPP1R21, EMID1, TPH2, CCND2,
SPAG5, LOC102725513, FAM131B, SOD3, FAHD2A, SPEF1, TMX3, BCL2, GFOD2, IMPDH2, AGPAT5, AHCYL1, CCDC106, KMT2D, ITIH3, THOP1, DDI1, RAB19, LMAN2L, SIX6, ATF5, ZNF581, HAX1, SRPK2, RNFT1,
PPM1L, FOXA3, EPHA6, PKIA, RAP1GAP, DOK4, ANXA3, LOC102723475, LHFPL2, MT1A, ADAMTS7, GAA, WDR77, MAPK8IP3, TTBK2, PRRG2, GATAD2A, KHK, PTPMT1, STEAP2, ROPN1, SNX9, SMYD2, WDR19, POLR1C,
ABCA3, CBR4, VSTM5, FIBCD1, RNF41, LNX2, C18orf54, B3GALT4, MCOLN1, FOCAD, TBC1D15, CPSF4L, RNF126, SNAI2, CROT, DPY19L3, ARMC2, SF3B5, LRRC20, NSDHL, ASAH1, BTBD3, LINC01098, ASMTL, ENSA,
SLC22A5, CLCN3, ZBTB32, RAC2, CLBA1, HYOU1, CAPS2, COPRS, TMED8, TAMALIN, GABRR2, IFITM3, IFITM2, RAP1GAP2, ROPN1B, VPS9D1, GMPPB, ICA1, DNAAF11, LHFPL1, GRTP1, LHB, OR10G3, ZNF619, MLXIP,
USP28, TKT, MECR, ABHD1, SYNE2, MCL1, ZFYVE9, GOLGA6L2, DMP1, ZC3H12C, CWC15, EIF4E2, HSPA1A, SLC6A3, DUSP5, RAD23A, TRMT13, SELENOP, PEX13, FOS, MINDY3, BTBD16, STX17, HYAL3, PMVK,
TMEM260, FZD5, PKNOX1, HK1, CAPN15, OGN, UCHL3, FHL5, GET3, ZNF35, GLS, GMDS, NPIPB8, WASL, NPIPB15, ALPK2, CRTC1, VN1R2, PDS5B, PAK5, ITPK1, ECHDC2, RASGEF1B, GPBAR1, ZNF90,
ACP6, NUDT7, PLA2G12B, SPINDOC, ING4, RHOA, ERICH1, SLC25A23, CHID1, ARSA, ARHGEF2, BHLHE23, MYOG, LSM10, PTPRF, GPBP1, FOSB, BRD3, ACSM6, CFAP141, MPND, RBM7, ARMH4, TIMM10B, MFSD6L,
GCSAML, PGM2, SAMD15, NLRP10, MIS18BP1, ANKRD6, KCNJ16, INSYN1, IRAK2, RABL6, MCIDAS, GPR157, PWWP2A, DHRS7B, NREP, GNAI2, SLITRK4, SLC36A1, NAALAD2, GRIK1, MYO5A, ZNF691, WFIKKN2, GPR19, SUDS3,
KRTAP24-1, MAML3, GBA2, TCIRG1, GSTO1, ANKRD24, PDSS2, LYPD5, ASRGL1, KRCC1, LTB, IFI30, MAN1A2, NPHS1, SELENOH, LRRC41, ZBTB37, PBX1, SLC27A4, RNF121, NBAS, PPIP5K2, PPME1, PCBD1, NPEPPS,
NDE1, SPICE1, EML2, PXDC1, HCK, GOSR1, SPRYD4, CDK14, ASS1, VAMP7, HS3ST1, APRT, LINGO3, LRP12, CFDP1, ZNF778, B9D1, EFCAB12, WNK4, ACSF2, AMD1, SPNS1, CREBZF, RNF207, GATD1,
CCNI, PRDM12, MICALL1, LCLAT1, AKAP12, OSBP, KRT7, FMC1-LUC7L2, TELO2, PRKCSH, DDX51, ZNF346, HHIP, MRI1, MLST8, LRFN2, ZNF777, LGI1, BUB3, TSPEAR, ACSM3, PRAME, CDH22, ASB2, KLHL8,
ATP8B3, KLHL38, CILP, PTCH2, TMEM43, PGBD2, EIF4H, RELL1, CEP350, LSMEM1, CFAP65, BBS1, MASP1, NFS1, HECW1, BAMBI, PXDN, PHF1, ARHGAP6, AMZ2, CASP5, DNAJB7, SIM2, CAND1, AJUBA,
AKAP10, RWDD2B, NEDD4, DNAJC17, GALNT12, RNASEL, ZNF507, CLIC6, POFUT4, TMEM71, ZNF420, TP53AIP1, AGMO, FOXP4, APBB1, KYAT3, MGAT3, FAM120AOS, POLR3K, MTURN, SUGCT, TTC12, SLC52A1, TMEM150A, DZIP3,
SYCE2, MANSC4, OGA, LDLRAD1, TIFA, PRDM14, SPATA6, UACA, CCDC150, CNIH2, NOP58, INSRR, CKAP2L, SUPT7L, KRTAP8-1, MCF2L, RAB14, ZKSCAN8, B3GNT5, RAD54L, ARID1B, MAPK1IP1L, CEACAM4, LAGE3, CNTNAP1,
SRSF9, CAVIN2, NFKBIL1, SLC35B4, FAM229A, HIRIP3, XAGE1B, RPL35, PGAM1, PGAM4, PDLIM1, IZUMO3, PJA1, KAT6A, CTSB, XPOT, FAM20A, MAN2B1, SLC35B3, DEPDC1, TADA1, VPS33B, MPHOSPH8, GSDMA, HGSNAT,
CTSA, SFMBT1, MIF, LOC101926966, YOD1, FXYD6, PRMT7, APLNR, H2AX, VIM, NUDT14, PLCB2, NEURL1B, EXOSC3, SFT2D2, CLRN2, PCCB, GJB5, NUDCD1, RABGGTA, H2AZ2, LINC02868, TBCD, POLH, SFSWAP,
CAMKK1, BSCL2, TRAPPC12, C1orf105, DNASE2, NACAD, DPF2, TMEM86A, PDZRN4, CXCL12, CYTIP, PSMD5, CEP95, MYLK4, PRSS40A, DGKE, DDX53, CKAP5, DBX1, WDTC1, EIF4EBP2, MAG, TMEM184B, MTFR1L, ACOXL,
LHFPL4, GJB1, MCAT, FKBP2, PTDSS2, MORN3, PLAAT5, PSMD7, GATAD2B, DHODH, RIPK2, ST3GAL4, LZIC, GALNT5, NFRKB, ESPNL, IL1RAPL1, POFUT2, PRSS35, SENP8, TMBIM6, DOCK6, ZNF579, PRDX2, NPIPB11,
SLC39A14, KLHDC3, DFFA, PUSL1, ZBTB45, MAT2A, ZFYVE28, TNPO2, UGGT1, FREM2, PDGFA, NTRK3, PRKAB1, DAAM1, ATRIP, FNDC4, ESD, TCEANC2, MORN1, MAP3K7, NR1H3, RNF14, RRP7A, GLT8D1, GTF2IRD1,
WDR33, ZNF34, HSD17B6, PIK3CA, YPEL4, TDRD7, TULP3, MST1R, CST8, CAMK1, LRATD2, WDR7, HACD3, ZNF318, TRNAU1AP, RGS22, TMEM141, LRRC2, TMEM215, CRISPLD2, UST, MED1, FKBPL, IPPK, TMBIM1,
MKS1, EDEM2, RNF44, PCBD2, RPL36A, C11orf96, SMAGP, MTARC2, TMEM174, ARAP3, MACROH2A2, UBA1, DIS3L, NPIPB3, NPIPB4, CD274, PTH1R, CDV3, NTPCR, ARLN, MSANTD2, MCRIP1, HSPBP1, NEMP1, KBTBD6,
SEPTIN10, PLEKHG1, VWC2L, PSMB5, CRBN, MYSM1, YPEL1, YPEL3, YPEL2, FAM153A, FAM153B, RRAGC, NHSL3, ASIC3, SEMA5B, SYTL2, TCEA1, RAB41, ATP1A1, NAT1, STRAP, TUBA1B, TESK2, MAPK12, B3GLCT,
TMEM41A, RFNG, PLXNB2, GIGYF1, DUOX1, CCNT1, FXN, FAM221A, METTL27, FCAR, HOXC5, NEDD4L, LEPR, CDC27, NKPD1, DAND5, TRMT10A, TEAD4, HOMEZ, TMEM176B, LMAN2, SF3B4, MAPK9, RFLNB, STIM2,
IGF1R, ARHGEF28, HOXA11, TRPV2, ABCG8, ENHO, BABAM2, DRG2, HEPN1, MMAA, SETD9, SMAD9, PPP1CA, CBX6, RNF111, STUB1, PTPN14, PIWIL3, ME1, ADIRF, ISG20L2, PRY, PRY2, TLR3, PHLDB1,
NPIPA5, NPIPA7, NPIPA1, NPIPA3, SUB1, SLC8A3, THEMIS, TMEM125, TXNDC12, FRMD1, CYP7B1, ZNF282, CTNNA3, ZNF84, FIP1L1, NIPAL4, BPIFB6, MAPK15, AMDHD1, PTPRK, NIT1, CLHC1, SLC30A4, ADM, GPC6,
RNF20, CRIP3, AJAP1, ANGPT1, NT5M, SPAG16, RNF149, RBM23, VPS26B, WDR54, BLTP1, LGI4, ZC3H11D, STRA13, ERP29, XAGE3, SS18L1, GEMIN2, SERP2, SERP1, ESS2, UBE2M, FKBP3, FOXN3, PPP4R4,
ARMCX2, GRM5, OVCH1, EXOC3L2, BBS5, SLC25A33, DACT1, GPNMB, HAO2, LOC102724705, CCDC68, MIR9-1HG, TBX19, OR4X2, TSNAX, GPR50, NCR2, TRPV1, SHPK, PFN4, POM121L2, C14orf119, SPSB1, AXIN2, PZP,
ARL8A, CDH6, XPR1, HSPA5, LCORL, C6orf47, ITM2A, POU6F2, GLRX2, ZNF662, SLC24A3, PITPNC1, QSOX2, CDRT4, GPR31, NUBPL, PECR, RELA, MYDGF, AASDH, MYO5C, ADAM8, CECR2, AGPS, USH1G,
RDH13, PON2, HGS, APOC4, SERPINB6, NRDE2, ATP1B2, EIF5, TMEM74, ARHGAP22, SLFN11, FJX1, SSR3, SPATA17, PAOX, ZNF860, EVX2, PRKAB2, ADAMTS19, MCHR1, QRSL1, HEXB, DIRAS1, SLC30A9, GK,
GK2, SPAG9, OXCT1, EML4, DEAF1, GIMAP8, SLC35H1, SLC26A4, PDIA3, CA3, CHMP7, PAPOLG, ZNF688, SOX9, DCHS2, OSTN, SERINC5, GMPR, MS4A6A, TRIM44, KCNJ10, NCOA5, PMM1, XPO1, CDK4,
BTNL9, VPS13C, SPIDR, ADAT1, CPXCR1, CBLL2, ATP13A2, CREBBP, PPP2R3C, SMCO1, TNFAIP3, THRSP, ACADL, MS4A10, TIGD6, ZFAND1, CLPSL2, TRIM23, KDSR, PYDC2, TMEM17, PCNX2, FANK1, MBD3, MRPS24,
TRPV6, KIAA0753, TBCA, MYO1D, POC1B, HID1, OTUD5, GADD45GIP1, LAMTOR2, HEBP1, ZIK1, TRIR, CAV1, LIPI, KCNH6, BIK, CTSZ, CATSPERB, SMC1A, RALB, MAOB, SULT1C2, STX2, TSKU, MEST,
PREB, RAB12, AP3M2, TTC32, PPWD1, ADAMTSL5, MTRF1, MSRA, CARD14, DUSP10, DHRS7, BTNL2, PFKFB2, CFAP36, RAE1, ANKRD30B, SDF2L1, TERB1, SLC38A6, MBOAT2, TMEM131L, IPO13, PCDHB7, BBS9, IL17RD,
UBA3, RBM3, SEC31B, PCGF1, HYKK, PSKH2, NLRP13, IFT20, RAB11FIP3, ETFBKMT, FAM9B, CELF3, RNF220, ZBTB48, FGFBP3, TRPV4, YAE1, SZRD1, NEXN, IFITM5, B3GALT5-AS1, GPR137C, KIF24, ACSS3, LINC01565,
EFNB1, PRDM6, P4HTM, SLC41A1, SYMPK, SYNJ1, NDUFA5, SAYSD1, EIF3K, PCNT, ARFGEF1, MRAS, CD300E, CTAGE6, TMX4, ANXA5, MYO1A, GPX3, SLC25A21, PTGR1, CDCA3, LINC02897, ADIPOR2, TRH, ZNF592,
SYT17, ACADS, PLOD2, GPAT3, TRIM4, LIG3, RPP25L, SPCS2, ITGB6, SUMO3, POLR3A, TIPRL, ZNF33B, ZNF33A, SURF6, ZNHIT1, REPIN1, RGS17, RPS6KA3, CCNYL1, SPDYC, CRTC2, SV2B, UBASH3B, MAPK1,
COL20A1, EPS8L2, LOC102725520, U2AF2, ADAM32, MARVELD2, SENP3, EPAS1, SERINC2, CRISP2, BAX, GPALPP1, MOSPD2, UQCRQ, UQCC4, HSD17B8, CRELD2, ACTMAP, ERG28, EMSY, AKT2, OXER1, TANC2, NEO1, RICTOR,
ORAI3, LYSMD4, STK38L, DTNA, LOC101928239, AFF3, CUX1, LRRD1, SLC25A1, OTOF, SDK2, PACS1, PIPOX, KDM4E, L3HYPDH, TMEM39B, CD101, MXRA7, AGO2, KLHL36, PPP1R11, ZFHX3, KCNF1, NAV2, ATRX,
RALY, ATXN2L, CBLL1, TBC1D12, UBTD1, SREBF1, RRM2B, SH3BP2, EMX1, CLIP1, NR4A3, TRADD, TMEM176A, IKZF5, SLCO5A1, EGR4, MPPE1, OBSCN, CD44, CALCOCO2, CTAGE15, MATCAP2, DCUN1D3, NYAP2, FLVCR2,
CES5A, CD163L1, CBR1, NAGLU, COA5, KCNA6, GCNT2, PHF3, ZC2HC1C, MYG1, ITIH5, KIF14, ZNF143, ZNF37A, MDM4, PRPF3, PPARD, CHD5, ZBTB3, ZSCAN12, ADGRL4, ALDH6A1, SMARCD3, AKAP8L, C10orf120,
DMTF1, CHKA, CDC42, VAPB, TM4SF5, PDZRN3, RLIM, TTI1, LRP5, MORN4, ACVR1C, RTRAF, AP1G2, UNC50, GADD45G, UTP18, FIGN, DDX46, PRR25, PTTG1IP, DDIAS, SMURF1, ZNF428, ARRDC4, PRRT3,
ZNF570, GNG12, RBMS2, NELFA, FBXO33, ALKBH1, ZMIZ1, ANKRD34C, NCK1, EFNA3, GTF2H1, ATXN7L1, C1orf185, RTP4, MAP3K13, FCHSD1, POLD1, FAM78B, ZNF862, TRIM68, C5AR1, TMPRSS3, HDDC3, DMAC2L, SYT8,
KIAA1191, ZBTB20, CHPT1, CRH, PVRIG, NPR3, SSC5D, TMEFF1, AHCYL2, CWF19L2, SALL1, ADAM7, BBS4, HK2, HCN3, HSPE1-MOB4, GRIK2, DHX38, NAV1, TBC1D19, C2CD4B, CNPY2, RAPGEF5, ILDR1, RGPD1,
FIS1, TSEN15, GJD3, CYP2R1, MFSD2A, SACK1G, ENO1, LIPT2, SACK1E, WDR72, GFRA2, IL1R1, GARIN5A, FIBP, FYB2, RPL38, DRC12, MAGI1, UNC93A, GTF2F2, SHISA6, THEM6, FNDC3B, TSPAN33, TTLL3,
PLEKHH3, HEMK1, POPDC3, FRRS1, SLC38A7, MSRB3, AFG2B, FAM217A, ACOT6, NRCAM, UTRN, PRIMA1, ZNF461, SRP19, MGC34800, TMEM31, PLP2, CNOT9, ERGIC1, RFPL4AL1, RFPL4A, TRIM52, LSM6, C1orf94, HBS1L,
INIP, RNGTT, TVP23C, TVP23B, KLHDC8A, KATNIP, ATP6V1A, TMEM177, SPINK8, USF3, THNSL1, MESD, GRID2IP, ST6GAL1, CAPNS1, DLX6, YAP1, PIK3IP1, FAM228B, POU4F3, MAPK6, C2CD3, TTF1, ASCL3, GTF3C6,
GAL3ST4, SNORD21, PROM1, VSIG8, TMT1A, NINL, ABCG1, MOCS3, ABRA, NAXD, TOMM20L, ARHGEF10, SERGEF, PCYT1A, ATP6AP1, CPLANE1, DNAAF1, MAP7D3, TBC1D4, ALG9, ST7, NELL2, SLC6A13, NCAPG2, SLC22A23,
AP2M1, SLX4, PSMD2, HDLBP, PTPA, ANKUB1, PDIA4, GSDMD, PLEKHM1, PINK1, SLC15A1, CYB5D2, PCDHB6, CARMIL2, ASTL, CHST8, HNRNPLL, BAG1, SLC10A4, ULK4, FAT1, ZBED4, TSTD1, OPRD1, POMGNT1,
CENPB, CCDC61, GALNT1, ANKRD18A, CHRNB3, PPIL4, VAV3, SNRPD3, KCNRG, KCNMA1, CNNM1, CCT5, EPS8L3, EIF4E1B, TPD52L3, PNRC2, ZNF354A, ANKRD18B, VEPH1, AOC1, AIF1L, PFN2, ENKD1, SLC30A1, RPL23,
LINC00254, XPC, TRAPPC3, FIG4, SERTAD4, OCLN, COL28A1, FGFR1OP2, GGH, HSF1, SLC39A2, MTFR2, CST9, POLR2H, SHISA4, ZNF830, UTS2B, GDPD2, P2RX2, EFCAB3, PLA2G5, RIC8B, STARD10, SNRPA, CLDN7,
UFM1, SLC1A7, ACAP3, DYM, TCP11L2, GPM6B, LRP5L, UBD, COL18A1, CGNL1, ARL6IP4, LINC01620, TMEM229B, OR4C3, PHLDA2, ADGRF1, IRF7, OTOL1, PLD2, LAMB1, ACOT11, POP5, ISL1, CHML, RGS9BP,
MMACHC, SLC22A24, POLR1G, MIR1915HG, CMYA5, PLPPR5

Low expression (462):
LONP1 GUCY1A1 NDUFB8 CDKN2D ATP5F1D ZC3H13 DHFR2 ZGPAT ITGB1 IWS1 KCNIP4 PRDM2 ATP5F1B DSPP CASC3 SAMHD1 SIM1 SPSB3 SLC7A4 TFAP4 SOD2 SUMO4 ACOX2 BRD9 DAPP1
LMNB1 RPGR DDX59 LTN1 SLC39A8 KCND3 SSH3 BNIP3 CHRD SNAP29 SHROOM4 EFTUD2 DTX2 FRK IP6K2 ENTPD6 LNPEP GRB7 S100A10 MTX3 CPD DHX37 TFRC MMP10 MMP14
COX4I1 SCIMP BMX MOGAT2 EMP2 CASP4 RHOH EED TMPRSS11B CDH5 SOWAHC SHLD2 SLC12A2 COL6A6 ROCK2 HIGD2A OR51G1 DDB2 AKAP19 CIMAP1D BACE1 TAF8 NAV3 USP29 SH3BP5L
SNX31 IPO5 SERPINE1 SLC41A2 TESPA1 KIFC2 LAPTM5 PLEKHF2 RBM39 SNUPN LTB4R2 RPL18 ZBTB9 GAB3 PPAT TMX2 SNTA1 ERN2 COX15 DHRS9 CYP24A1 PBK STAT5B PFKFB3 CATSPERG
IFNAR1 PRMT1 EHBP1L1 ZC3H8 DDB1 IRGQ MGST2 LRP4 C5orf47 USP40 ELOVL2 FHL2 INSYN2B CTDSPL2 HPF1 GRHPR ARL6IP5 DNM2 ZNRF1 DDX20 PSMB9 GPR153 NLRP1 STMN1 METTL25B
ZDHHC15 PYHIN1 MELTF RGS19 SMIM23 ANP32E BLNK IL20RB FN3KRP CCNE2 EXD1 AIDA MIR3064 MAK16 MIX23 FAU TMEM121 SPATA12 GFI1B LRRC49 ANAPC2 LAMB3 PMS1 CLEC4D NHSL2
RTCA ARL10 ATP11AUN SOAT2 SH3BP1 SREBF2 NHERF4 CUL2 TMEM64 GREM2 SAXO2 HAND2 RINL TMA16 MVP ZFP30 ASIC2 GDNF ABTB2 NIM1K JAKMIP2 ARL6IP6 CLIP3 MEPE WDFY4
ZCCHC10 ITGA7 ABHD8 PSMC4 OPTN ATP2C2 CCDC77 GPR160 ADAM9 KIF3B DAAM2 HTR1D NPB GATA6 PLCD1 POU2F1 GK5 PPP3CC SRSF7 OTUD3 KIF9 C10orf95 SHLD1 SYAP1 HDAC9
ATXN7 CIDEB SHOC2 GPC1 TRERF1 BTG1 THADA FAM163A GFRAL ZNF277 NOTCH1 ARMC9 MICAL1 TYW3 ABCG4 CDKL3 NRSN1 EIF4EBP1 ADORA3 GARRE1 TXN LARP4 CTAGE1 SIRT1 YBX3
NME7 REXO1L1P KDM6A MGAT1 APOBEC3C ARID3A GMNC ZDHHC7 CASP7 PRTN3 USP53 CACNA1B MX2 PRRX2 PRKRIP1 CGREF1 DDX39A SMCHD1 SCAPER GJA10 TRAF6 STX5 SNAPC4 ASPHD1 CDKL4
TMPO SHH TP53I11 VAMP5 SUSD3 KYNU GRIK3 BAK1 SYS1 AVL9 PTGS1 ABL2 NT5DC4 RBL2 FAM107B SLC25A36 SIX2 KIF2A STRIP2 SETD7 IGFBP3 MYH9 ABCG5 UAP1 RELB
DRC7 SLC1A4 ALB PPP1R26 VDAC3 PPP3R2 PPP3R1 CD300LD-AS1 CYP26B1 RPL18A SLC23A3 AOPEP ALKBH8 ADGRG5 STAT4 ICMT CCDC71 TMTC3 PEX11B CDON STAT2 GSDMB C17orf75 AQP3 CEP97
GUSB OTOP2 MGAT2 HSPA2 TNFRSF1A IL18RAP AKR1C3 RERG KAT2A CACYBP RASGEF1A KLK13 C22orf23 SLC16A1 TRIML1 COL5A3 VASH2 CENPH TNN ACLY MAPK3 SRF MYC ABHD13 MBD1
AP1AR SPEG CCDC157 DUOXA2 OAS2 PAAF1 EPB41L1 ANGPTL5 PTGDS TSPO RXRG SEC24B ZFP91 FASTKD4 WEE1 IFNG METTL15 ADPRH RORA PDRG1 SRRM5 PGM1 UXS1 RAB11A POTEJ
TBC1D2 ABITRAM ASB7 SPDYE4 RAC3 H1-8 RPL23A P2RX3 TNFRSF9 B4GALT2 BNC2 SOS1 DNAJC19 SEMA4G IGSF1 FBXL13 CTBP1 HMGCS1 MAMDC4 H1-5 STOML3 GRHL2 NAP1L3 SLC39A6 SCTR
GLOD5 FIRRM GIPC2 CYTH1 RPL28 ANKZF1 CEACAM16 LSM14B SFXN4 PRR11 ASXL3 ZNF490 ESF1 ADGRG3 ASB8 RABAC1 MEGF10 RGS16 TRIM55 SEMA3F MS4A8 THAP7 MED20 ZNF574 PGLYRP4
PLEKHA7 ATAD2 LDLRAD2 SMAD2 EVA1B SSX2IP KLF15 FAM9A SLC5A12 ACCS DGUOK NOP2 NDUFV1 SLC75A1 NEUROG2 MAPT IMMP1L RGS4 DNAH1 BCAM SLC37A4 LOC100506302 CYP2U1 AURKB MCUB
GPER1 SYT14 PPP2R2B CACNB1 FRMD3 CEP164 CASP8 IST1 KCND2 ZNFX1 CCDC85C RASA2 TASOR NRROS SPTBN2 NOM1 PEAR1 RHOBTB3 LTK ITSN1 MAB21L4 PP2D1 PRM3 PTPN13 TSC22D4
PNPLA1 SLITRK2 ZNF682 HIVEP2 BHLHE40 MYO7A GJB2 IL4R COPZ2 DEFB125 PSMD8 FLACC1
